Transcription factor: ZNF774 (zinc finger protein 774)
Species: Homo sapiens
Database: ChEA3, Enrichr query co-occurrence library
Content: the 300 genes that most often appear with the factor in gene lists submitted for enrichment analysis

Co-occurring genes (298):
MELTF, EGR1, NCOA3, RORA, PTP4A3, SERPINB8, TXNIP, CADPS2, LRIG1, PGM2L1, PDPK1, DDR2, PDK4, THBS1, FBXO32, HHAT, HOOK2, CHD6, PXDN, NAV2, CREBRF, NBEA, CTDSP2, AURKB, SLFN5,
SMIM29, BTG2, IGF1R, LCOR, KLHL24, FOS, ANK3, NDRG1, BCL6, PSD3, ANK2, SRGAP3, VSIG2, CTTNBP2, ARHGAP42, TRIM2, GNPDA1, TCF7L2, PBX1, DPP4, TGFBR3, NR3C2, DPYSL2, NFIA, CELSR1,
PTPN14, PDE4DIP, ARID5B, GDF15, MTUS1, ZBTB16, ITGA2, TNIK, FZD9, ST3GAL1, PAIP2B, MATN2, ARFGEF3, CGNL1, DST, BDNF, ZNF703, PRKCSH, ABCA1, POLR1G, EPAS1, EPHA4, FGFR1, YPEL2, TRIO,
RALGAPA2, GDPD1, TNRC6B, PRKN, PLEKHH2, ENPP5, MKNK2, ASH1L, MTHFR, KDM7A, TNFAIP3, MAFB, DLEC1, RHOU, SORL1, TMOD2, EGLN3, ABCB1, BMF, PCDHGA5, ZFHX3, USP2, DOCK4, SETBP1, MAP1B,
MR1, PPM1L, FAM13A, DMD, TCP11L2, CALCOCO1, ZBTB20, TP53INP1, CHEK2, BMAL1, ERN1, FAM43A, FEM1C, FMO4, ID1, KCNMB3, PDE4B, ARRDC4, SESN3, KREMEN1, MYLK, PPFIA4, PGPEP1, IL17RD, MTCL2,
FHL2, ZBTB37, JAG1, RIMKLA, SOX5, SHANK2, ORAI3, STOX2, BCL11A, LYST, KCNMA1, TNS1, RGS2, MERTK, PIGU, GSDME, MAST4, MEF2C, MYLIP, PLK2, RETREG1, ABLIM1, NCKAP1, HIP1, BHLHE41,
ARNT2, CYFIP2, LTBP3, PRICKLE1, KANK1, KLF9, KMT2A, GATM, DHX8, GADD45A, NDRG4, SLC1A4, CBLB, NEURL1, ONECUT2, SORBS1, NAALADL2, LGR4, HECA, PLPP3, FOXP2, TSC22D3, XK, FRK, MSI2,
KIF13B, KDM6B, GADD45B, BCL2, PTGS2, HEY1, HOOK1, PATJ, SLC46A3, RGMA, SORBS2, NFIX, CDKL5, PGF, PTCH1, THRB, PTPRM, CAMK1D, TTBK2, SLC7A11, LIMCH1, IRS2, UTRN, KCNJ2, PIK3R1,
CBX7, MCC, KDM4B, ATP2B4, PDE5A, TNFSF10, TCEA3, KLF15, PKN1, MCF2L, HERPUD1, SYNE1, GRHL1, RHOB, OSER1, NEDD9, NPRL3, FAM234B, AGAP1, FMN1, STXBP1, CD82, MRTFA, CSF1, LPAR1,
RIMS3, AGO4, CACNA1A, PCLO, ATP8A1, SLC29A4, BHLHE40, TFDP2, NUAK1, COL1A1, GMPR, ENC1, ABAT, EFNA5, DUSP12, ADD3, FMO5, TENT5C, MED13L, MAPRE3, CREB5, KDM3A, AAK1, UBE2H, ABHD2,
UST, DNMT3A, ADCY5, ZNF704, ETV5, SLC22A23, NAV1, PAG1, RAB3B, P2RX4, MLF2, COL7A1, WIPI1, ZFP3, MAPT, SAMD12, RPS6KA2, DUSP5, KIAA1671, IFI44L, TMEM86A, SEMA4B, JUNB, PBXIP1, POGZ,
SPATA6, SDK1, FRY, GAB2, PCDHB16, LRIG3, DDIT4, ABCC3, SARM1, ATXN1, NDRG2, EPHB3, IFI6, KALRN, EPB41L1, SYNE3, CYP21A2, ATP1B1, KIF5C, BRSK2, FOSB, NKD1, REL
